ZBP1
Homo sapiens, Enrichr library Enrichr Submissions TF-Gene Coocurrence

Set type: genes that most often occur with a transcription factor in gene lists submitted by users
Resource: http://amp.pharm.mssm.edu/Enrichr

Genes (299):
ACOD1, ADAM8, ADAR, ADGRE1, ADM, AIF1, AIM2, ALOX5AP, APOL6, ATF3, AURKB, B2M, BATF2, BCL3, BHLHE40, BIRC3, BST2, C1QA, C1QB, C1QC, C3, C3AR1, CALHM6, CAPG, CASP1,
CASP4, CCL2, CCL3, CCL4, CCL5, CCL8, CCR1, CCR2, CCR5, CCR7, CCRL2, CD14, CD180, CD274, CD300LF, CD38, CD40, CD44, CD48, CD52, CD53, CD68, CD69, CD72, CD74,
CD83, CD86, CDKN1A, CFB, CH25H, CIITA, CLEC4E, CLEC7A, CMPK2, CORO1A, CSF1, CSF2RB, CSF3R, CST7, CTSC, CTSS, CXCL1, CXCL10, CXCL11, CXCL16, CXCL2, CXCL9, CXCR4, CYBA, CYBB,
CYTH4, CYTIP, DAPP1, DDIT4, DDX60, DHX58, DLC1, DTX3L, DUSP1, DUSP5, EGR1, EIF2AK2, EPSTI1, FAS, FCER1G, FCGR2B, FGL2, FGR, FN1, FOS, FXYD5, FYB1, GADD45B, GBP1, GBP2,
GBP3, GBP4, GBP5, GBP6, GBP7, GCH1, GLIPR2, GPR65, GZMA, HCK, HCLS1, HECA, HELZ2, HERC6, HMOX1, HOOK2, HOOK3, HSH2D, ICAM1, IDO1, IER3, IFI27, IFI30, IFI35, IFI44,
IFI44L, IFIH1, IFIT1, IFIT2, IFIT3, IFITM1, IFITM2, IFITM3, IGSF6, IL10RA, IL15, IL15RA, IL18BP, IL1B, IL1RN, IL2RG, IL6, IL7R, IRF1, IRF7, IRF8, IRF9, IRGM, ISG15, ISG20,
ITGAL, ITGAM, ITGAX, ITGB2, ITGB7, ITM2C, LAG3, LAP3, LAPTM5, LCN2, LCP1, LCP2, LGALS3, LGALS3BP, LGALS9, LGMN, LRG1, LSP1, LY6E, LY86, LY9, LYN, MKI67, MLKL, MMP9,
MNDA, MOV10, MPEG1, MSR1, MT2A, MX1, MX2, MYO1F, MYO1G, NAMPT, NAPSA, NCF1, NCF4, NCOA3, NFKBIA, NFKBIZ, NLRC5, NMI, OAS1, OAS2, OAS3, OASL, PARP10, PARP12, PARP14,
PARP9, PIK3AP1, PIM1, PLA2G7, PLAC8, PLAUR, PLD4, PLEK, PLSCR1, PMAIP1, PMEPA1, PML, PRDM1, PSMB10, PSMB8, PSMB9, PSME2, PTGS2, PTPRC, PYHIN1, RAC2, RGS1, RGS16, RIGI, RNF213,
RSAD2, RTP4, S100A4, S100A8, S100A9, SAMD9L, SAMHD1, SAMSN1, SELL, SELPLG, SERPINB9, SERPINE1, SERPING1, SHISA5, SIGLEC1, SLAMF7, SLAMF8, SLC11A1, SLC15A3, SLFN5, SLPI, SOCS1, SOCS3, SP100, SP110,
SP140, SPP1, SRGN, STAT1, STAT2, STING1, STX11, TAP1, TAP2, TAPBP, TENT5A, TENT5C, TGFBI, TGM2, THBS1, THEMIS2, TIMP1, TINAGL1, TLR1, TLR2, TLR3, TLR7, TMEM140, TNF, TNFAIP2,
TNFAIP3, TNFRSF1B, TNFSF10, TNFSF13B, TOR3A, TRAF1, TRAFD1, TRIM14, TRIM21, TRIM25, TXNIP, TYROBP, UBA7, UBD, UBE2L6, UNC93B1, UPP1, USP18, VCAM1, VIM, WARS1, XAF1, XDH, ZNFX1
